GO term: sex chromatin
Species: Rattus norvegicus
Database: Gene Ontology annotations
Description: Chromatin that is part of a sex chromosome.
Identifier: GO:0001739
Parent terms: is a heterochromatin; part of sex chromosome
Aspect: cellular component
Evidence codes: IEA electronic annotation; ISO sequence orthology

Genes annotated directly (6):
- Phc1 (polyhomeotic homolog 1): located in, IEA; ISO
- Suz12 (SUZ12 polycomb repressive complex 2 subunit): located in, IEA; ISO
- Pcgf2 (polycomb group ring finger 2): located in, ISO
- Rnf2 (ring finger protein 2): located in, ISO
- Ring1 (ring finger protein 1): located in, ISO
- Eed (embryonic ectoderm development): located in, IEA; ISO
